Organism: Caenorhabditis elegans
Source: WormEnrichr library Coexpression Predicted GO Molecular Function 2018
Set type: genes predicted for the term from their co-expression with genes already linked to it

Genes (88):
- R07E3.1 (Papain family cysteine protease;Pept_C1 domain-containing protein)
- abts-3 (Bicarbonate transporter-like transmembrane domain-containing protein)
- unc-53 (Adapter protein unc-53;Calponin-homology (CH) domain-containing protein)
- C38H2.2 (Glycoprotein-N-acetylgalactosamine 3-beta-galactosyltransferase 1)
- cest-26 (Carboxylic ester hydrolase)
- tpa-1 (Protein kinase C-like 1)
- cpz-2 (cathepsin X)
- egl-44 (TEA domain-containing protein;Transcription enhancer factor-like protein egl-44)
- unc-49 (Gamma-aminobutyric acid receptor subunit beta;Neur_chan_memb domain-containing protein;Neurotransmitter-gated ion-channel ligand-binding domain-containing protein;Neurotransmitter-gated ion-channel transmembrane domain-containing protein;uncharacterized protein)
- F56F10.1 (Putative serine protease F56F10.1)
- got-1.2 (Aspartate aminotransferase, cytoplasmic)
- vha-6 (V-type proton ATPase 116 kDa subunit a 3)
- Y32F6A.4 (Amino acid transporter transmembrane domain-containing protein)
- gcp-2.1 (Glutamate carboxypeptidase 2 homolog)
- plc-1 (1-phosphatidylinositol 4,5-bisphosphate phosphodiesterase epsilon-1;Phosphoinositide phospholipase C)
- F21D12.3 (Amino acid transporter transmembrane domain-containing protein)
- haf-4 (ABC-type antigen peptide transporter)
- K02G10.5 (Solute carrier organic anion transporter family member)
- egl-19 (Voltage-dependent L-type calcium channel subunit alpha)
- mca-2 (Calcium-transporting ATPase)
- unc-13 (Phorbol ester/diacylglycerol-binding protein unc-13;Protein kinase C)
- best-14 (Bestrophin homolog 14)
- mgl-2 (G-protein coupled receptors family 3 profile domain-containing protein)
- fut-1 (Alpha-(1,3)-fucosyltransferase fut-1)
- ZC190.4 (SAM domain-containing protein)
- cpna-1 (Copine family protein 1)
- egl-15 (Myoblast growth factor receptor egl-15;receptor protein-tyrosine kinase)
- dlk-1 (Mitogen-activated protein kinase kinase kinase dlk-1)
- nhl-1 (RING finger protein nhl-1;RING-type domain-containing protein)
- slo-2 (RCK N-terminal domain-containing protein)
- trak-1 (HAP1 N-terminal domain-containing protein)
- sma-10 (Leucine-rich repeats and immunoglobulin-like domains protein sma-10)
- tom-1 (Lethal giant larvae homologue 2 domain-containing protein;V-SNARE coiled-coil homology domain-containing protein)
- lin-18 (Inactive tyrosine-protein kinase RYK)
- pde-4 (Phosphodiesterase;putative 3',5'-cyclic-AMP phosphodiesterase pde-4)
- nkb-3 (Sodium/potassium-transporting ATPase subunit beta;putative sodium/potassium-transporting ATPase subunit beta-3)
- pcp-3 (Peptidase S28)
- haf-9 (ABC-type antigen peptide transporter)
- pitp-1 (DDHD domain-containing protein)
- F54D1.6 (uncharacterized protein)
- exc-7 (RRM domain-containing protein)
- glt-1 (Excitatory amino acid transporter)
- klp-4 (Kinesin motor domain-containing protein)
- kcc-2 (K+/Cl-Cotransporter)
- pept-3 (Peptide transporter 3)
- pept-1 (Peptide transporter family 1)
- hmit-1.3 (Proton myo-inositol cotransporter hmit-1.3)
- B0303.11 (Solute carrier family 12 protein B0303.11)
- unc-9 (Innexin;Innexin unc-9)
- Y32F6B.1 (Solute carrier organic anion transporter family member)
- ace-2 (Carboxylic ester hydrolase)
- dhcr-24 (Delta(24)-sterol reductase;Delta(24)-sterol reductase homolog dhcr-24)
- mrp-1 (ABC-type glutathione-S-conjugate transporter)
- mbl-1 (Muscleblind-like protein)
- eps-8 (SAM domain-containing protein;SH3 domain-containing protein)
- unc-36 (Voltage-dependent calcium channel unc-36)
- pde-6 (Phosphodiesterase;putative 3',5'-cyclic phosphodiesterase pde-6)
- kin-2 (cAMP-dependent protein kinase regulatory subunit)
- hif-1 (Hypoxia-inducible factor 1;PAS domain-containing protein)
- fut-8 (Alpha-(1,6)-fucosyltransferase)
- C18B2.5 (G domain-containing protein)
- dnbp-1 (SH3 domain-containing GRB2-like protein;SH3 domain-containing protein)
- atgp-1 (Aamy domain-containing protein;alpha-glucosidase)
- tdo-2 (Tryptophan 2,3-dioxygenase)
- csq-1 (Calsequestrin)
- unc-14 (RUN domain-containing protein)
- soc-2 (Leucine-rich repeat protein soc-2)
- bar-1 (Beta-catenin/armadillo-related protein 1)
- zyx-1 (Zyxin)
- kvs-5 (BTB domain-containing protein)
- inx-15 (Innexin)
- nep-2 (Neprilysin-2)
- unc-43 (Calcium/calmodulin-dependent protein kinase II association-domain domain-containing protein;Calcium/calmodulin-dependent protein kinase type II)
- saeg-1 (Suppressor of activated egl-4 protein 1)
- camt-1 (Calmodulin-binding transcription activator homolog 1)
- mct-4 (MFS domain-containing protein;Major facilitator superfamily (MFS) profile domain-containing protein)
- C14H10.3 (Pyridoxal-dependent decarboxylase domain-containing protein 1)
- vha-16 (V-type proton ATPase subunit)
- tax-6 (Serine/threonine-protein phosphatase 2B catalytic subunit)
- pgp-3 (Multidrug resistance protein pgp-3)
- inx-16 (Innexin-16)
- ctsa-3.1 (Serine carboxypeptidase ctsa-3.1)
- vha-5 (V-type proton ATPase 116 kDa subunit a 2)
- pcp-1 (Putative serine protease pcp-1)
- kin-29 (Serine/threonine-protein kinase kin-29)
- twk-8 (Potassium channel domain-containing protein)
- sma-5 (Mitogen-activated protein kinase sma-5;Protein kinase domain-containing protein)
- unc-82 (Protein kinase domain-containing protein)

Gene list: potassium ion antiporter activity (GO:0022821)
